# Cdyl2

Organism: Mus musculus
Source: miEAA, miRTarBase mature

microRNAs (4):
- mmu-miR-129-5p
- mmu-miR-450b-5p
- mmu-miR-208a-5p
- mmu-miR-3095-5p
